# insect visual primordium development

Organism: Drosophila melanogaster
Source: Gene Ontology annotations
Aspect: biological process
Evidence codes: IEP expression pattern; IMP mutant phenotype

The process whose specific outcome is the progression of the optic placode over time, from its formation to the mature structure. During embryonic stage 12 the placode starts to invaginate, forming a pouch. Cells that will form Bolwig's organ segregate from the ventral lip of this pouch, remaining in the head epidermis. The remainder of the invagination loses contact with the outer surface and becomes the optic lobe. An example of this process is found in Drosophila melanogaster.

Genes annotated directly (6):
- ato (atonal): involved in, IMP PMID:10357938
- msn (misshapen): involved in, IMP PMID:15582780
- shg (shotgun): involved in, IMP PMID:12163402
- tll (tailless): involved in, IMP PMID:10357938; IMP PMID:26111972
- Vsx1 (Visual system homeobox 1): involved in, IMP PMID:18723351
- Vsx2 (Visual system homeobox 2): involved in, IEP PMID:18723351

Further genes annotated to more specific terms (4):
- egh (egghead)
- eya (eyes absent)
- brn (brainiac)
- so (sine oculis)

Identifier: GO:0001748
Synonyms: optic lobe and Bolwig's organ precursor development; optic lobe placode development
Parent terms: is a anatomical structure development
Child terms with annotated genes: insect visual primordium formation (4)
